Organism: Homo sapiens
Source: Enrichr library lncHUB lncRNA Co-Expression
Set type: genes whose expression correlates most with the named gene across public RNA-seq samples
Resource: https://amp.pharm.mssm.edu/lnchub/

Genes (100):
- TAS2R46 (taste 2 receptor member 46)
- SLC60A2 (solute carrier family 60 member 2)
- ANKRD36 (ankyrin repeat domain 36)
- ARID1B (AT-rich interaction domain 1B)
- ZNF546 (zinc finger protein 546)
- PPIP5K2 (diphosphoinositol pentakisphosphate kinase 2)
- ANKAR (ankyrin and armadillo repeat containing)
- SUMO4 (small ubiquitin like modifier 4)
- TMPPE (transmembrane protein with metallophosphoesterase domain)
- SPDYE2B (speedy/RINGO cell cycle regulator family member E2B)
- C6orf163 (chromosome 6 open reading frame 163)
- DENND4A (DENN domain containing 4A)
- GCNT7 (glucosaminyl (N-acetyl) transferase family member 7)
- SPDYE5 (speedy/RINGO cell cycle regulator family member E5)
- ZNF852 (zinc finger protein 852)
- TAL1 (TAL bHLH transcription factor 1, erythroid differentiation factor)
- OGT (O-linked N-acetylglucosamine (GlcNAc) transferase)
- BIRC6 (baculoviral IAP repeat containing 6)
- ATAD2B (ATPase family AAA domain containing 2B)
- HMBOX1 (homeobox containing 1)
- BRWD1 (bromodomain and WD repeat domain containing 1)
- RBM12B (RNA binding motif protein 12B)
- ZNF451 (zinc finger protein 451)
- ZNF141 (zinc finger protein 141)
- CCDC144A (coiled-coil domain containing 144A)
- RBM15 (RNA binding motif protein 15)
- CRPPA (CDP-L-ribitol pyrophosphorylase A)
- VPS13B (vacuolar protein sorting 13 homolog B)
- HELZ (helicase with zinc finger)
- SPDYE2 (speedy/RINGO cell cycle regulator family member E2)
- SPDYE1 (speedy/RINGO cell cycle regulator family member E1)
- KIAA1586 (KIAA1586)
- ZNF808 (zinc finger protein 808)
- TNRC6B (trinucleotide repeat containing adaptor 6B)
- USP45 (ubiquitin specific peptidase 45)
- INTS6L (integrator complex subunit 6 like)
- ZNF780B (zinc finger protein 780B)
- GPR52 (G protein-coupled receptor 52)
- RC3H1 (ring finger and CCCH-type domains 1)
- TAS2R31 (taste 2 receptor member 31)
- USP34 (ubiquitin specific peptidase 34)
- MYSM1 (Myb like, SWIRM and MPN domains 1)
- TAS2R30 (taste 2 receptor member 30)
- TET2 (tet methylcytosine dioxygenase 2)
- ZNF124 (zinc finger protein 124)
- PIKFYVE (phosphoinositide kinase, FYVE-type zinc finger containing)
- TAS2R13 (taste 2 receptor member 13)
- ZNF518A (zinc finger protein 518A)
- TAS2R43 (taste 2 receptor member 43)
- MDN1 (midasin AAA ATPase 1)
- ITGA2B (integrin subunit alpha 2b)
- POU5F2 (POU domain class 5, transcription factor 2)
- RHAG (Rh associated glycoprotein)
- UBN2 (ubinuclein 2)
- VPS13C (vacuolar protein sorting 13 homolog C)
- USP15 (ubiquitin specific peptidase 15)
- ZNF573 (zinc finger protein 573)
- ANKRD36B (ankyrin repeat domain 36B)
- BRWD3 (bromodomain and WD repeat domain containing 3)
- SMG1 (SMG1 nonsense mediated mRNA decay associated PI3K related kinase)
- ZNF460 (zinc finger protein 460)
- TAS2R20 (taste 2 receptor member 20)
- TAS2R50 (taste 2 receptor member 50)
- ANKRD61 (ankyrin repeat domain 61)
- SHPRH (SNF2 histone linker PHD RING helicase)
- OCLM
- ALMS1 (ALMS1 centrosome and basal body associated protein)
- TYW5 (tRNA-yW synthesizing protein 5)
- ZNF207 (zinc finger protein 207)
- C11orf65 (chromosome 11 open reading frame 65)
- RICTOR (RPTOR independent companion of MTOR complex 2)
- CNTN5 (contactin 5)
- HYCC2 (hyccin PI4KA lipid kinase complex subunit 2)
- ZNF81 (zinc finger protein 81)
- NKTR (natural killer cell triggering receptor)
- FSIP2 (fibrous sheath interacting protein 2)
- FCER1A (Fc epsilon receptor Ia)
- RYR3 (ryanodine receptor 3)
- SREK1 (splicing regulatory glutamic acid and lysine rich protein 1)
- SPDYE16 (speedy/RINGO cell cycle regulator family member E16)
- ANK1 (ankyrin 1)
- MGA (MAX dimerization protein MGA)
- ATAD5 (ATPase family AAA domain containing 5)
- OR11L1 (olfactory receptor family 11 subfamily L member 1)
- INO80D (INO80 complex subunit D)
- ATF7IP2 (activating transcription factor 7 interacting protein 2)
- ZNF292 (zinc finger protein 292)
- LRTM3 (leucine rich repeat transmembrane protein 3)
- MPIG6B (megakaryocyte and platelet inhibitory receptor G6b)
- WNK3 (WNK lysine deficient protein kinase 3)
- WDPCP (WD repeat containing planar cell polarity effector)
- TAS2R19 (taste 2 receptor member 19)
- RIF1 (replication timing regulatory factor 1)
- RFX7 (regulatory factor X7)
- PHIP (PHIP subunit of CUL4-Ring ligase complex)
- AGO3 (argonaute RISC catalytic component 3)
- SPDYE6 (speedy/RINGO cell cycle regulator family member E6)
- ALG10 (ALG10 alpha-1,2-glucosyltransferase)
- EBLN2 (endogenous Bornavirus like nucleoprotein 2)
- HERC2 (HECT and RLD domain containing E3 ubiquitin protein ligase 2)

Set: CRPPA-AS1
